Organism: Sus scrofa
Source: Gene Ontology annotations
Aspect: molecular function
Evidence codes: IEA electronic annotation

Genes annotated directly: enables, IEA (7):
EPHA4, INPP5A, ZNF592, LONP1, SESN2, LSM4, NCL

GO term: PH domain binding
Binding to a PH domain (pleckstrin homology) of a protein, a domain of about 100 residues that occurs in a wide range of proteins involved in intracellular signaling or as constituents of the cytoskeleton.
Identifier: GO:0042731
Parent terms: is a protein domain specific binding
